GOBP_SULFUR_AMINO_ACID_BIOSYNTHETIC_PROCESS
Homo sapiens, MSigDB 2026.2.Hs, GO biological process

sulfur amino acid biosynthetic process

Exact source: GO:0000097

Members (12):
BHMT BHMT2 CBS CTH ENSG00000274276 GGT1 MRI1 MTHFD1 MTHFR MTR MTRR NIT2
